MCC26
Homo sapiens, Harmonizome dataset COSMIC Cell Line Gene Mutation Profiles

cell line derived from -666 (Catalogue of Somatic Mutations In Cancer)

Set type: cell line
Association: gene-cell line associations by mutation of gene in cell line
Measurement: gene mutation by data aggregation

Genes (1528):
ACSL1, CRELD2, CCDC97, ANLN, STAT6, GAST, IL11RA, OR4C11, OBSCN, XDH, LTA, SRSF4, MYO7A, TCF20, DBH, AP3B2, INTS6, COPB1, RECQL4, ATP10A, ZNF417, GRAMD1A, HCRTR2, CERKL, RAET1G,
UGGT1, ZNF420, WDR72, COL6A3, EMILIN1, GABRA2, SLC16A7, COL16A1, TRIM44, TUT1, ADGRG2, NLRP7, WHR1, NBEA, ESF1, DNAH12, PPP1R16A, PDE3A, WDFY4, BLTP1, MAPK11, ACSL5, DHRS2, SMOC1, ZNF582,
ADGRD2, ZNF480, LRRN1, ZNF280C, AIPL1, ZNF804B, UNCX, RB1, KLK14, ZNF556, HIVEP3, LACTB, ELF2, PNPLA4, ANO6, FHDC1, PLP1, RAB8A, TAF7, AFAP1, LONRF3, LAMA4, EPHB6, PRKAG2, BPI,
FBXO10, MDGA2, DLGAP2, ZKSCAN8, SLC13A2, AAGAB, TEX13A, ADGB, PTBP1, TXNDC2, SLCO1B1, CCDC88C, TFEC, ABAT, BSN, RPS6KA1, HEG1, ZNF423, PLPP6, MMP16, STAB1, GIN1, LALBA, FASN, DNMT1,
ITGAD, DACH1, LMAN1L, ERICH1, TTC23, C2CD3, CTNND1, MYBPC1, TPO, C2, TRPA1, DTX4, ABCC10, SLC45A1, PKHD1L1, ZNF12, TANC1, OR5AP2, PACSIN1, GSTM3, ENPP6, TMEM175, WNT4, EXOC3L2, ASNS,
VWA5B1, SPTBN1, UNC79, ATG9A, H2BW2, GRIP2, NMUR2, ACTL7B, KPNA3, KLC3, GARIN5A, CDH9, CD1E, PNMA5, RAD21L1, HAUS3, BCORL1, XKR4, SORT1, ZNF334, GREB1, KCNN2, LCT, CYP4F11, CPXCR1,
UGT2B4, KRTAP5-5, PKD1, MED22, ZNF256, F7, FHOD1, HAS1, CLASRP, TCERG1L, OVCH1, CEP43, FAF2, CBL, ZNF780B, SCN3A, POM121C, IL17RD, COL19A1, STXBP2, HIVEP2, TCERG1, CAPG, SLC26A8, USP47,
PDZD2, DNAI2, CCDC141, DNAJB4, SYT5, CEP85L, ANGPTL4, ZBTB39, BEST3, RBM44, DNAH3, TFAP2D, VWF, DHDH, HRNR, NLRP2, GGTLC1, PPP2R5E, LRRC63, PKD1L1, ANGPT1, ACAP2, HLA-C, SPOCD1, PDS5A,
RNF217, TRAF1, HTATSF1, PARP3, HYDIN, KIFC1, SQSTM1, CDH4, CYP1A2, SNX14, ABCA10, GPR101, VCAN, TNN, OR12D2, KAT6A, GRM6, HIPK4, XRCC3, USP9X, HOXB1, PRMT6, RFX5, NPBWR2, GALNT17,
ACTR3, CYTH4, TTLL12, ATP8B2, NFX1, BUB1, TNPO3, BLTP3A, SELENOV, DZIP1, PRDM10, PYHIN1, ZNF268, PLD2, ADCY8, PAK6, NR5A2, DMAP1, SNX33, ESPN, MSR1, SSTR3, PLXNA3, NAIF1, H1-2,
SH3BP5L, MARCHF8, OR6C2, SEMA3E, OR1L6, EAPP, DCTN1, MAP2K1, ITGA1, HBS1L, STK10, TRIM67, HS3ST5, ACTL8, RBFA, DOCK1, EIF2D, SLC12A7, MUC16, SPEF2, NME1, DUSP10, UPK3B, KCNQ5, ARMC9,
FAM114A1, SPAG17, CD2, WAS, SLC27A4, NUAK1, GRIK5, SCN2A, PHPT1, PRUNE2, NBEAL1, SLC44A2, ARFGAP2, R3HCC1, DGKH, SHANK2, SLC4A3, UBE2N, CSMD1, PHEX, ALDH1L2, TLR8, ZMYND15, GPR45, NLRP5,
PTPN13, RASSF4, GPR162, BOD1L1, SEMG2, SYCP2L, ACOT4, PROC, ANO8, ZSCAN22, EGFL8, ACTN2, NKAIN4, XYLT1, PTPRM, GRIN2A, MYBL1, PPFIA2, MLANA, GIPC3, ZMYM3, ZSWIM1, TMC4, NCKIPSD, IGFBP5,
SACS, MPHOSPH9, DHX16, RIN3, ZNF880, AGRN, RETSAT, PVR, AXDND1, ADAR, CNTNAP2, PUM2, MYH10, PEG3, NF1, CENPF, EPHA3, CACNA1D, TLCD2, U2AF1L4, GRID1, DOCK3, MLYCD, TULP4, CTNNB1,
MYMK, CUX1, FER1L6, MARK1, CMIP, CACNA2D4, RTN2, EPPK1, HMX3, PPM1A, PCDHA3, AKR7A2, PLCB2, USP6, ADGRF2P, GJA4, C4BPA, ITPRID1, AKAP4, SLCO1A2, TMPRSS15, PTPRN2, CSMD3, DDX60, CACNA1B,
GBP7, RBFOX1, CEMIP2, SHANK1, CTPS2, OR4D2, DENND5B, CCDC39, VPS33A, UGT3A2, ZBTB21, RBM12B, CSAG1, LRRIQ3, ASRGL1, ITGA9, DNAJC6, EPB42, COG7, SCN10A, SCFD1, PLCB4, WDR59, CLIP2, SRL,
PAXBP1, CHD9, DNAH9, CHD7, NR2F1, HAAO, DNAH1, IRF2BP1, ZNF3, ST18, PLAAT4, SVEP1, SALL4, PSRC1, SYT3, TEX15, KLHL21, TMEM202, STMN2, SIPA1L3, BCAN, LEMD1, PTCHD1, TMEM63C, WDR70,
ANK2, P2RX5, SELL, ELAVL4, GABBR1, SF3A3, CD244, SLC25A25, PXN, LY6G6D, GTF2F1, VIRMA, DNAH5, TRIM16, RNF19A, SLC44A5, ZNF274, CDC14B, VSIG10L, CNTLN, SNX8, MAP1A, MMP26, GPX6, PLAGL2,
VTN, DCHS2, RPN2, SSUH2, CHRNA2, SLCO1B7, BSPRY, ADAM10, OTOG, KRTAP9-4, ZFHX2, MAP1B, PAOX, FIGN, CYP27C1, RYR2, ZNF606, MAP7D3, TCOF1, VWA5B2, ALMS1, DOCK9, DNAH11, ST6GALNAC5, CCDC93,
ZNF512B, MYOM3, PCDHGA5, KCNS1, OR51B2, ATP13A1, NKX2-2, ZNF875, JPH3, CCDC134, GPT2, MID1, GRHL3, SPHKAP, PLXNA2, MAP4K2, COL3A1, KLHL4, MTMR7, ATP6V0A4, NR3C2, AP1M1, WDR4, REC8, H2BW1,
ARMCX6, MYO5A, ADGRE1, PDGFRA, FAM135B, ZKSCAN1, GPM6A, KANK1, ARMC3, TBX19, TFPI, ASB10, COL4A1, OTOF, GOSR2, SOS2, DNASE1, POMGNT1, IGFALS, PCNX1, GAS1, CNOT3, HUWE1, IBSP, STX5,
SCN1A, VPS35, CAV2, ANKMY1, CEACAM8, SPECC1, KNL1, PTPRT, CCDC70, IRX5, LAMP2, DCBLD1, H2BC14, MED12, RIMS1, ELF4, UBTF, TKTL2, NME2, EYA1, ADGRG1, ABHD16A, KANK4, SLC7A7, CAPN15,
OGFOD2, CDC7, CFH, CHRNB3, SYNE2, LAMA1, SCUBE2, DNAH7, DDX20, KCNMA1, GSDMD, ZNF181, RTKN, PRG4, EDEM2, YY2, SHISA7, HSF1, PABIR2, WDR45, STRIP1, CBLL2, NGF, PDE4A, PYGO1,
TMPRSS3, DMPK, CIB4, COX4I2, CAPSL, NPR1, GANAB, MCTP1, TBC1D20, LIMS2, IFT172, KIRREL1, DEFB119, POLE, MTDH, ANKRD44, MAP4K1, PRPF6, ACE2, NPSR1, TINAG, MTMR10, GLCCI1, AFF3, TMEM74,
NME8, PJA2, ZNF473, KCNJ15, ZSCAN31, EGR4, HACE1, SLC49A4, PPP1R26, PDGFC, FER1L5, DBF4, ADAMTS10, NDST4, SETX, PACC1, MYO15A, CCDC116, SLC35F2, SRC, AOC2, ST6GAL2, KSR2, TATDN2, ALDH8A1,
SEC23A, ATP7A, BIVM, PTCRA, AKAP6, BAHCC1, ADAMTSL1, CCDC18, TRPM2, TGFB2, BLTP2, NID2, TUBGCP5, RAB3GAP1, WSCD1, PCNX3, ALOXE3, CYP2U1, ZNF331, EPHB4, ADD2, OR9G4, GTPBP2, CREBBP, IL1RAPL1,
OR7C1, ADAD1, BTAF1, ISCA2, EMILIN3, MS4A14, MYORG, LTBP3, CAPN3, EPHA8, BEX2, OTUD4, PCDH15, ACAN, MUC2, KRTAP19-5, KMT2C, PLEC, ADAMTS3, MYL4, CCKAR, ADAMTS6, C1RL, AHR, CACNG7,
PCDHGB6, ZNF546, PBRM1, GNL2, TBCD, ATXN2L, SYT10, ABCC11, CDH5, CEP128, CNTN2, FBXO21, ZNF600, NETO1, CSDE1, CA11, GRIN2B, CGNL1, PRAG1, LETM1, ADAMTS20, PINK1, MYO16, SETDB1, H1-4,
KRT6B, CAMSAP1, SBF1, HIPK1, WNT1, SPTBN5, CLINT1, FUT6, ZBTB17, ABCC6, ABCA13, NOC3L, FLNB, OR13D1, OR2T33, ST7L, MTSS2, LMTK3, FLNC, CSNK1G1, TRIM71, KLRC1, CARD14, PASK, LHFPL2,
OR2T1, CYLC2, MCHR1, SLC16A13, KRT86, TESPA1, ACKR1, RNF17, TRIM11, ZNF234, OR4C16, HEATR5B, TMPRSS2, KIAA1958, KRT33B, ZNF107, CLIP1, ESPL1, COL4A4, WDR44, THAP9, MTG2, CYP2C8, KCNT2, FRMD3,
GATAD2B, ZNF302, CNTNAP4, P4HTM, SPATA2, MEI1, CHMP7, RBCK1, VPS13A, DLK2, GPR55, ISX, PPP2R2A, TTC31, LCN1, ADCY1, NBEAL2, BCS1L, FAM151A, PLEKHD1, NDUFS3, MEGF8, DNAAF1, SCARF1, TNRC6B,
ZNF837, RAB3GAP2, HRAS, OR2J1, DRD2, PNLIP, RECK, SPAG16, ATN1, MAP2, KRT3, CABIN1, BRCA1, CCND2, FBRS, LPAR3, COL5A1, ZNF679, PLAA, LUZP2, PCDH11X, HELZ2, ZNF280D, CUL7, CALN1,
RIPK4, DUS3L, TM4SF18, PM20D1, ARHGAP17, PCDH9, SLC4A11, SLC9C1, ZMYM4, GRM4, TENT4A, DNAH6, KLK2, ZNF737, DYNC2H1, GDAP1L1, NRXN2, AMER3, DDI1, TRPM6, FAM81B, FMOD, TRIM22, CADPS, GAD1,
KIF26B, BTF3L4, ENDOV, RNF20, FMR1NB, LMBR1L, EIF5A, WDHD1, FAM219A, RPL34, TANC2, GLRB, GALP, GRK6, INPP5B, TDRD7, POTEF, DMBX1, PRR23A, FUT9, RALGAPA1, PIGC, CECR2, IPO4, SLC43A1,
GPR179, KDM3B, PTPRN, SEZ6L, ARAP2, TBX15, TRAP1, BICD1, NUP62, TRAPPC10, CHFR, PPFIA3, CERT1, DUSP19, PREX2, ZNF70, PFKFB1, IL16, AKR1C8, NCAPD2, NFKBIE, SLAMF1, PDZRN3, PTPRB, GAA,
ENPP2, MSH5, PDHA2, GPAT2, TRIP10, GDF2, UGT2B7, GLRA1, OR2A1, EPHB2, MUC12, NRP2, TCEAL5, ARF1, MTCL2, RFX3, RBL1, AKAP1, OTOP2, MEOX1, DOK6, ZSWIM6, SLC29A4, HEY2, CAVIN2,
KCNMB2, SLC35F3, ZFHX4, FBP2, CEP192, DOCK2, PHLDB2, OPTC, AFG1L, PKNOX1, BTK, SNRPD2, FSTL1, NELFCD, OR10J1, MORC2, TAS1R2, HDAC4, RNF123, ONECUT3, USH2A, PRX, VAV1, CFHR5, FMN2,
LSS, SLC2A5, MKRN3, ANKZF1, HMMR, PTCD1, PPAN, TAF1C, SGCG, BCL10, KIAA1210, HDX, CDHR1, SMR3B, TNNT1, COL14A1, TC2N, NUAK2, FMR1, INTS1, OR5T1, PHKA2, TRIP12, EPB41L3, FUCA1,
KIF19, CWC22, MMP19, ALDH16A1, WDR87, KRT6C, SYNE1, ACTN1, TNXB, ACTR5, INSRR, RBM10, MAP2K2, NCBP1, SPEG, OR8H3, IQSEC1, EXOSC4, NOB1, ASAP1, ABCA1, HLA-A, MED12L, STK32A, CARD9,
ISM1, ARVCF, GTF2IRD1, DNAH17, SLC7A5, INTS5, ZDHHC9, HIC2, AIF1, XIRP2, TSPYL6, FFAR4, RAG1, OR2J2, FBN1, DYSF, TDRD1, ZNF160, ARAP3, SRRM3, ZNF443, OR10G7, TNRC18, RNF151, C6,
TTLL6, PSMB6, DIDO1, ITK, GARIN3, EXOC8, CRYGB, AK7, RBMXL3, PAK5, SIX2, MAPK13, ZNF527, ECE1, ALPK1, RBP3, CCDC124, RFTN2, TRMT61B, OR10P1, PXDNL, RPRD2, CSPG4, HERC6, SKP2,
SLC9A7, RPL3L, TOLLIP, HNF4A, HIVEP1, LMX1B, FOXJ2, YJU2, SBNO1, NTMT2, WNK3, PDPR, SLC35A5, TMEM54, CNTFR, SLC22A14, CLMN, AFM, TRIM24, PDK4, BICRAL, FAM120A, E2F2, PLSCR1, GALNT6,
ZNRD2, COL5A2, OR10G4, PLEKHA4, OR4K2, IQCH, CCDC87, PCDHA2, MYH7, PRAMEF12, MYO7B, RPS6KA6, CHST6, HOXA3, SOHLH1, SLC22A10, CD2BP2, TCF3, MAGEA11, ZNF467, GIMAP6, SYT13, ZFYVE28, TMEM179, ZNF407,
TUBB1, UBN2, ZNF780A, COL22A1, NWD1, MPDZ, ZNF474, SMAD9, SAT1, ZC3H13, SLC29A1, TPMT, DCST2, FAM47A, SH3RF2, UCHL1, OGA, LATS1, CUZD1, OTX1, SIGLEC12, PLVAP, ARHGAP24, PPM1M, TMEM132E,
IPO8, HGFAC, ENTREP3, EPHA1, PDIA2, LMAN2L, PCDHB10, ATAT1, EPHA5, TMPRSS6, TRIM42, KRT79, FREM2, TMEM200C, FGR, KDM1A, CEP350, HSPA8, KDM5A, MGAT4B, ACVR1, SUZ12, NLRP1, ICE1, RPRM,
GBA2, NME1-NME2, IL37, GPR83, SPG7, SLC1A5, HUS1B, FFAR2, PLEKHG3, SLC25A5, HOXC11, OR6N2, OR5A2, ANGPTL3, GREM2, ERCC3, BAZ2A, GARRE1, SCNN1D, PPAN-P2RY11, TNS1, ZNF532, ZNF764, WDR26, SPTBN4,
NSD2, CYFIP1, FOXRED1, SCN9A, RPE65, MEIS3, FLG, PCDHB2, HOOK2, KLHL25, IFI44, MAN2A1, HTR4, MEX3D, TAF1, CATSPER4, UNC45B, NMUR1, FBXO5, TTC39A, GINS3, FAM184A, CLCA1, CLSTN1, RREB1,
GPT, SFSWAP, LHFPL5, CD109, OR2M3, TRIO, CSF2, PSMA5, ADAMTS5, SYTL2, C1QTNF6, MAGI1, DLG5, SLC22A7, PCDHB7, GNPDA1, CEACAM5, KCNS3, CUBN, PCIF1, ADIPOR2, AGMO, UNC13A, MYADM, LAMB4,
MTMR4, STAB2, ENPP1, KIF25, PIGN, MFSD1, APBB3, DOCK11, RPS6KA5, RYR1, MYO18B, VPS18, NRXN1, MBTPS1, CHRD, BMP2K, F13B, ACCSL, MAGEC1, IDO1, PCDHA12, CABP5, GGA1, OIT3, PZP,
PUF60, MAEA, PTGR2, PRKG2, ADGRA1, ERI2, THOP1, SUN1, CALHM3, GNB3, MMP2, ALDH1A3, CLTCL1, P2RY10, KMT5C, DCAF12L1, NADK, ZNF337, ZNF804A, TLN2, MAGEA6, FCGR2C, HCN4, UFL1, FTSJ1,
SLC4A10, LRRC4C, ALDH5A1, PMS2, SLC75A1, NES, SCNN1G, PRSS16, GMNC, CDK19, ZFP90, APOBR, DDX59, UBR2, ZNF835, NACAD, FAM234B, TP53, THSD7A, SPTAN1, RNF111, NPAT, ENPP3, GLB1L2, IYD,
ADAM15, FBXO8, ZIM2, RASAL3, TDRD6, DNAH10, ZNF224, GRIK4, NCOR2, ABR, PCDHB4, NEDD4, OR8K1, UBA6, TSEN54, STRIP2, CDH3, OR6C76, KIF21B, MMP17, PRB1, KCNH5, L1CAM, ADRA2A, INPP5E,
DNAH14, SBF2, GRK2, GALNT8, EYA4, ZFP64, PHC1P1, BRMS1L, CDC42BPG, METTL1, ACTA1, MARCHF10, SLC30A5, MRPL19, FOXL1, GATB, IFT43, RPS6KA4, TSPAN32, FABP7, NUP205, UCKL1, PLA2G6, BTLA, ATP1A3,
FFAR1, POLR1A, IL18R1, COL20A1, PLEKHO1, C8A, TRIM58, ALG11, OXGR1, DENND6B, SHROOM2, EIF2AK1, SLC6A9, CHCHD3, MYH13, RPAP1, KIF1A, NECAB1, TENM4, GGA2, RUVBL2, KLHDC2, HJV, CNTN1, NIPAL3,
MCMDC2, RICTOR, DDX27, GPR137, TRPS1, TBC1D4, ZNF275, TUBGCP3, SCYL1, EPSTI1, URB1, SGSM3, UBE2D2, SYTL5, OC90, ACO1, TAS2R8, TST, CARF, USP10, DNM3, LAMA5, CTNNA2, FPR1, YTHDC1,
ZNF251, ATF2, NKAP, IVD, OR9Q1, ZNF233, KIR2DL1, TUBGCP4, AKR7L, MARK4, GUCY1A1, INSR, ARHGAP40, LILRB1, TDRD9, ASTL, IL12B, AFG2A, LAMA2, SRGAP2, IQUB, GLIPR1L2, MAP3K15, NCR1, RGS7,
COG5, CC2D1B, SPNS3, CPLX2, SIGLEC14, POLA1, KDM5B, NINL, COL6A2, ARRDC1, RDH8, ATF7IP, TSPAN19, PCDH19, CCDC60, ITPR3, WWP2, HNRNPUL2, TMC5, ASNSD1, TYK2, TTC38, ADCY6, CRHR1, CHD2,
RING1, CCDC27, TENM2, GRXCR1, PKDREJ, AHNAK, LRP2, KDM6B, BCL6B, SH3KBP1, GALNTL5, NPY4R, BMAL2, SPTLC3, NISCH, SLC5A9, TTC28, DSP, ITGA11, FES, SSH1, ANO2, TTN, IFT81, SLC39A1,
RNF31, TMEM71, CARD8, AIFM3, WLS, ZNF45, CBFA2T2, DDI2, TFE3, ZNF583, OR6Y1, OR4B1, ZNF75D, TMTC2, ZNF69, KMT2D, ADGRV1, DYNC1H1, INSYN2B, CREB5, IGFN1, SEMA6C, HECTD1, GDPD2, PLEKHH1,
SRCIN1, RPS6KA2, SLC40A1, EHMT1, MYT1, MBD2, SNX15, PRKDC, CRMP1, ADGRG4, MYO1F, SNAPC4, RP1L1, SULF2, SEPTIN5, AGAP3, NUP155, COL18A1, BARD1, EEF1D, IL18RAP, BRINP3, PAPPA2, CEP95, CHRM1,
NLRP11, PRR23C, IFNW1, SIPA1L1, ANK3, RINT1, GUCY2F, ZNF175, ROS1, PABPC4, CDH22, RTKN2, GTF3C1, EGFLAM, SYPL2, RNF144B, CCDC150, PC, FAM47C, CP, LRTM2, EBF2, C7, APEH, ZNF426,
MAPK6, ACTL6B, SIRPG
